# oligopeptide transmembrane transporter activity

Organism: Gallus gallus
Source: Gene Ontology annotations
Aspect: molecular function
Evidence codes: IEA electronic annotation

Enables the transfer of oligopeptides from one side of a membrane to the other. Oligopeptides are molecules that contain a small number (2 to 20) of amino-acid residues connected by peptide linkages.

Genes annotated directly (2):
- SLC15A2 (solute carrier family 15 member 2): enables, IEA
- SLC15A1 (solute carrier family 15 member 1): enables, IEA

Further genes annotated to more specific terms (9):
- ABCB10 (ATP binding cassette subfamily B member 10)
- ABCB9 (ATP binding cassette subfamily B member 9)
- ABCC1 (ATP binding cassette subfamily C member 1)
- ABCC5 (ATP binding cassette subfamily C member 5)
- MFSD1 (major facilitator superfamily domain containing 1)
- SLC15A4 (solute carrier family 15 member 4)
- SLC25A39 (solute carrier family 25 member 39)
- SLC25A40 (solute carrier family 25 member 40)
- TAP2 (transporter 2, ATP binding cassette subfamily B member, MHCB region)

Identifier: GO:0035673
Parent terms: is a transmembrane transporter activity
Child terms with annotated genes: ABC-type oligopeptide transporter activity (3); tripeptide transmembrane transporter activity (4); dipeptide transmembrane transporter activity (3)
